Set: Congestive heart failure
Species: Homo sapiens
Database: Enrichr library DisGeNET
Set type: genes associated with a disease
Resource: https://www.disgenet.org

Genes (883):
RBM25, ABCB1, GRAP2, ARG1, FTH1, HSPB1, ATXN7, HOXD10, PSEN2, AKR1B1, GRK1, SERPINA3, CRYZ, ANXA5, LGALS13, MAP3K20, NR3C2, SDC4, EGFR, IRF1, LIFR, PDS5B, MIR181C, NOS2, GRK3,
SUGT1, PRKAR2B, EGR1, CSRP3, CD44, ANGPT1, THBS2, NLN, TNNI3K, CAT, NGFR, YY1, ITGB1, IGF1, NCF1, NNT, GLB1, SPTBN1, SIRT1, AVP, CFD, CPT2, XDH, SGTA, ESRRA,
LCN2, PRDM16, CTRL, MYH7, FLNA, ALDH2, TMEM70, UCN2, PIN1, CALM1, PLOD1, MMP8, MMP14, DIO3, GHRL, FOXM1, FXN, RHOD, AGT, MIR675, CNP, CRISP2, HDAC5, ADRB2, IL18,
RNLS, MAP2K7, COPD, GSN, BIRC5, LTA, PITX2, TLR9, PIM1, SGCD, SLC9A1, EPHA3, COL3A1, P2RY4, HSPA1A, VCL, MAP4K5, NES, ATP2A3, POSTN, MUC2, GTPBP3, CCN2, PRH2, PKD2,
IL9, DNASE1, DPYS, TERF2, PPP1R1A, LUC7L3, KCNJ5, ACE, DPP4, KCNA3, LY75, SDHD, NFKB1, IL1B, PPARA, ADRB1, CTTN, AIMP2, DHRS7C, SDHB, FOS, POLDIP2, MIR195, SLC7A1, NR3C1,
PRKAG2, CRP, LGALS3, CD70, PRRT2, TNFRSF1A, TBPL1, UCP3, PTGS2, CDS1, AGTR1, NPY4R2, PRL, CX3CL1, TOMM70, STIM1, SOD1, GPT, SLC6A4, PDE3A, ALYREF, SIRT3, TBK1, FKBP1B, ECD,
SCD, NME3, SLC8A1, SUMO1, MIR221, ASIC1, DAG1, TNF, ID2, VHL, DENR, VDR, JARID2, MT-TS1, MMP12, CIDEA, WDTC1, MYL7, LUM, GOLGB1, SLC2A10, PIF1, KCNH2, CCL2, EPO,
ABCA4, MAPK14, QRSL1, FOXC1, ELANE, ZFPM2, FSD1L, MFN2, SLC6A2, GATAD1, RPGRIP1L, CXCL12, GNB3, BNIP3, FBLN5, ACACA, SLC9A6, FOSL1, MIR23A, LGALS16, TFAM, RTEL1, GJA1, GHS, MAP3K12,
APOC1, RET, GDE1, ANXA2, RACK1, CILK1, SPP1, RBM20, BMPR2, IL5, GIT1, CTF1, PKHD1, ADD1, AGXT2, S1PR1, MANF, CD36, MIR216A, NEXN, ZC3H12A, PDE9A, KCNE1, DGAT1, ILK,
GLA, MMP1, BACE1-AS, NQO1, TPCN2, SLC24A3, PIK3CD, MAP3K14, COL11A2, ITPR2, MARCKSL1, CYP2J2, OPN1MW2, PTK2B, FRZB, CASP12, SOD2, ADA, CDK15, CCL19, KLF14, HTR2B, SUMO2, GRK2, MIR342,
ELN, ENDOG, CNR2, STAT3, CALM3, SCN5A, LEP, PHYH, OPN1MW, NOX1, LOX, MT-TW, HTR4, IDS, ROCK1, MYOD1, PDS5A, PRSS55, IGF2, MIR199B, VPS51, MIR665, TRAF3, UTS2, CYP27B1,
P2RY6, ANK2, ERBB4, NFATC4, ATP2A1, RNF19A, TLX2, MDH2, TTN, MIR146A, TWIST1, MT-CO2, VEGFA, IKBKG, DUOX1, MIR499A, JUP, CMA1, ALAS2, TGFB1, PECAM1, GH1, RMC1, GPX4, FASN,
MT-TQ, SCG2, PLG, IGFBP4, MIR208B, SESN2, MIR425, OPA1, OPRM1, GATM, MT-TC, ENPP1, TMEM43, ARID1A, ESR1, RAB1A, CEP19, SMAD1, MT-CO3, MSC, P2RX7, PRH1, NPPB, FSTL1, AHSA1,
CEP290, ITPR1, PGF, OGT, MIR199A1, CDKN1A, XBP1, CALR, UGT1A1, HJV, DYNLL1, FASLG, ACAD9, GABBR1, STAT4, GNPTAB, MIP, GATA4, FKRP, DMD, SLC2A4, DNER, KLF15, MAS1, LMNA,
S100A1, CSF1, RHOU, S100B, MMP9, ENAH, GC, TOP2B, DNAJC19, LIF, HCRTR2, MT-CYB, FSCN1, PRKCB, ADM, RBFOX1, MSTN, PPARG, TM7SF2, MIR150, HCN2, EHD3, DPYD, SRF, IL18BP,
FOXP3, CYP2E1, ENG, NPPC, MYBPC3, ANKRD1, HOPX, CXCL16, CYP2D6, ATP1A3, CASP1, G6PD, BNIP3L, HSPA2, SOAT1, TRIM72, LILRB1, PIK3CG, RAC1, BAX, NPTXR, CYP2B6, ABCG2, CNN1, BRD1,
PCK1, DTNA, CALCR, CTSK, RND3, POLR2A, DBH, BIN1, HDC, ISG20, ELAC2, HSPA4, CFAP97, MT-TF, MAPKAPK2, ACE2, PTN, WNK1, CLCN3, HP, BAD, MT-TE, PGR-AS1, THBS1, PDK1,
GSR, PTH, TIMP3, SGK1, ABCC9, SUMO3, NRG1, RELA, SEMA4D, MIR539, PLAT, NAMPT, OPN4, IL17A, HGF, ACTC1, SDS, TPCN1, DCD, CCR2, NDUFS6, HNRNPD, FRMD4B, IFNA2, ALOX12,
PPA1, MIR27B, HDAC4, NPY4R, DNMT1, LONP1, PEBP1, CHEK2, KCNIP2, PGK1, TRPM4, CYP11B2, LOC107984055, TUBB, PINK1, HRC, SYBU, CHPT1, PEX7, IL6, CXCR4, P2RX4, NPR1, CPT1A, MT-ND6,
P4HB, CP, APCS, CD69, HFE, ARRB2, COL1A2, APOE, CSF3, TRPC3, RYR1, GPR17, BDNF, MIR328, HMGB1, MYLK2, PPARD, CISH, MYLK, CD14, ADRB3, IL13RA1, MTOR, TPH2, IL6ST,
TH, PPA2, SOX3, CX3CR1, PTGS1, GSK3B, MICE, FABP4, HSPB7, NFE2L2, MAP2K3, BECN1, NOS1AP, IL16, NFATC2, AMPD1, ZKSCAN7, PDPK1, PLEKHO1, SLU7, PTPA, NOS3, CCL21, PRKD1, MT-TV,
ARC, GAPDH, CTSB, CHGA, MT-TS2, MIR134, AKT1, NUP85, APRT, TNNI3, ATM, POMC, EIF3K, CBR3, RYR3, GAB1, CRK, CLCNKA, FSTL3, HADHB, SLC25A26, ACLY, MIR4491, BEST1, TCL1A,
NGF, RNF111, OPN1MW3, SDC2, MED1, PBK, MMP2, MT-CO1, ANG, MIR199A2, BMPR1A, TAFAZZIN, PRKAR1A, MT-TK, NOX4, RGS4, ABCC8, MIR340, TNC, TIMP2, NR2E3, MMRN1, CAD, FDPS, ILF3,
NCAM1, MIR137, ZBTB17, GPD1L, KCNK2, LPA, SGCG, ATP11A, ALMS1, GLP1R, MTPN, MIR100, SERPINE1, TLR4, HAND1, PNMT, SLC17A5, MMP3, APLNR, SPZ1, APLN, ACAN, ADORA2A, ISL1, ANXA6,
TRIM37, NSMCE2, PRKCA, HIF1A, MT-ND1, SLC27A6, DAPK2, NOX5, TNNT2, SLN, PDK4, BAG3, CCK, MLEC, GHSR, PKP2, SNAP25, TNFRSF11B, MEF2C, WRN, IL7, TLK1, CSF2, CRMP1, MIR18A,
ADM2, ABCC6, PKD1, MOK, AK6, DDR1, CAST, OGA, PLCD1, RMDN2, SETD2, MALAT1, XIAP, GCG, AVPR2, TIMP4, BMP4, AGTR2, ISG15, TPI1, DDIT3, CDS2, MIR17, EPG5, BCL2,
AXL, PSMB8, RHOA, TPM1, OLR1, ATF3, RMDN1, NFE2L1, ERBIN, CORIN, ADIPOQ, PURB, NPPA, FGF4, TFR2, HBA1, PPP2R1A, VWF, MIR508, HTT, RBP4, CD68, MAPK9, GABPA, IL4,
MIR155, RPS19, ACTN4, DNAH8, CST3, MME, RPL32, HLA-C, IL1A, MPO, PRMT5, HBA2, TTR, NRIP1, ADAMTSL2, HSD17B6, ADAM17, KIF1B, ANGPT2, ABCC2, GIGYF1, P2RY2, UCP1, ATXN1, CDK9,
ISYNA1, NANOS2, MEF2A, MT-TT, MIR99A, FBN1, GP6, RMDN3, BRCA1, DSP, TNFRSF1B, GRK5, PLF, MIR126, IL2RA, SCARB2, CDK16, PRKACG, STC1, TRDN, RAMP2, RNA18SN5, FST, ARRB1, MAPK8,
MYOCD, ERN1, MIR142, RAB3GAP2, MIR324, TXN, EDN1, HAMP, CHRM4, SRI, EDNRB, APOA1, RETN, LOC105379861, CALM2, DUOX2, NR0B1, TFRC, ESR2, SYT1, ADRA2C, INS, AVPR1A, RENBP, GDF15,
HADHA, ATP2A2, MIR25, DCN, IFNG, MAPK1, TRPC6, PIK3CA, ALB, CASP3, MED23, PPP1R12A, TRPV6, SOD3, CYP11B1, SCN8A, PSEN1, CD59, GNE, MIR21, HAND2, TF, NPY, PPP3CA, CHDH,
MT-ND5, CLIC2, PLN, RAC2, ECE1, MIR423, KNG1, ERBB2, CCR7, MAP3K13, MITF, TCHP, HSPG2, SLC22A5, IL10, ADORA2B, PPARGC1A, PPIG, TIMP1, NR1I2, KAT8, F2RL1, HK2, MIR34A, VPS4A,
VEGFB, PON1, PDE5A, ZFP90, CS, OGN, CRAT, PTX3, DECR1, PIK3CB, DNM2, ELOVL6, PPARGC1B, ADIPOR2, HTR2A, LRPPRC, TP53, RYR2, UTRN, TRPC1, XIRP2, HSF1, NOTCH3, P2RX1, MIR214,
UCP2, NRF1, DNM1L, MECP2, CBLIF, CXCL2, ATP2B4, FLNC, NR4A1, REN, DES, GNL2, MLIP, NPR2, FSD1, VSIG4, SEMA6A, AGER, HSPA1B, MIR22, HMOX1, GHRH, COL1A1, SLC6A8, MT-TL1,
CNOT3, IFIH1, CHRNA4, APELA, MYH6, ALOX15, SAV1, IL6R, PDC, PLD2, SLC18A3, SELP, NOS1, ATP5F1A, SLC52A1, SLC2A1, PARP1, KCNQ1, SLC3A2, XRCC6, ADIPOR1, CAV3, CASQ2, GORASP1, EDNRA,
PTEN, CYBB, MMP13, SLC33A1, EPHX2, HLA-E, GNAQ, EYA4
